Organism: Homo sapiens
Source: Harmonizome dataset CCLE Cell Line Gene Expression Profiles
Set type: cell line
Association: gene-cell line associations by differential expression of gene across cell lines
Measurement: gene expression by microarray

High expression (443):
ADH1C, SLCO1B1, C6, ABCB11, OR1C1, TXNDC2, S100A3, FTL, VSIG10L, LGALS9, NCKAP1, PSPN, ADH1A, SELENOP, INSRR, UGT2B4, C4BPA, LOC100506679, SPATA8, CFAP73, LTO1, GCLM, SLFNL1, FLJ30679, FREY1,
HDGFL3, APCS, POM121L2, AKR1C4, HAO1, GATM, IRS4, KRT82, MSANTD1, IL3, UGDH, SESTD1, OR10H1, FATE1, TAAR5, GRM1, SPOCK3, DEFB118, CSHL1, CLDN2, PRODH2, PDE1A, WDR38, C1S, LINC00482,
CCDC60, OR1F1, GSTA1, CDC42BPG, ZNF683, PRM1, FSHR, SHPK, SHBG, SULT1C2, TRHR, ABHD3, CALCR, IL25, CEACAM3, NLRP9, PRR32, LOC100507403, ZACN, CCL8, SLC5A11, CA7, ADH4, SLC22A14, ABCC2,
FNDC4, BANF2, RAX2, ART1, PRRG3, APRG1, ALDH1A1, ATP9B, TMEM239, MAT1A, ME1, NLRP13, LOC100129935, PCDHB12, BAAT, CHRNA2, PLIN4, TLK1, SOAT1, TMC1, LOC221122, CTRB2, LALBA, SLC22A7, KRT20,
TAS1R1, GLRX, CACNB1, SHROOM1, MAGI1-IT1, FBP2, GAB4, FNDC7, RAP1GAP, SLC40A1, RS1, SCTR, GBE1, MRO, LOC401324, SLC25A18, SPARCL1, OR2F1, KPNA2, C7, FANCD2OS, XAGE3, SYCN, ABHD4, TSPO2,
SPATA32, PLA1A, GHRL, HCN4, KRTAP10-11, RBP5, CPB2, HAT1, LILRB3, AGPS, CLEC1A, OR8B8, UGT1A6, ITIH2, ETNPPL, SFXN5, SLC19A3, KLF17, ACP4, DNAI2, ANGPTL8, TSPAN7, BPIFB2, C8A, GPD1,
MOGAT1, CYP2C18, ALB, FMO3, COA3, PLIN5, KLRB1, CCL21, FRK, MRGPRX2, QRICH2, TTTY5, SAXO1, NDST4, G6PC2, KRTAP1-1, CCDC185, TMEM72-AS1, ZNRF4, MCHR2, MMP7, HABP2, RGR, GFRA4, KRT222,
SULT1A2, AKR1B10, IGLV4-3, TRIML1, EPS8, CACNA1S, NCR1, NOVA2, MYF6, GLA, SQSTM1, ADH6, F11, MYO7A, PRB1, IREB2, RNF213, SPINK1, PAH, GDF3, KLF15, PHEX, BHMT2, SOST, BRINP3,
GNAO1-AS1, PLCD4, SERPINA6, SPP1, LILRB5, ASB16, KCNC3, LIPF, KCNQ1DN, GC, RARB, SHISA7, NMUR1, ANKRD60, KLHL4, OSGIN1, CADM3, C1R, CHKA, SULT1A1, IGLON5, TGM3, TRAV20, FLCN, SYT2,
AADAC, B2M, ZBED10P, DNAH10, CBR1, RARRES2, CNTFR, LOC283914, CFAP276, RFPL1S, PLA2G4C, HIPK4, TEX47, PF4V1, AKR1C1, KCNE5, LOC100505474, PBLD, TCN2, ANKUB1, RAB10, NEUROD4, HPR, MPV17L, ADGRL4,
NPL, DIO1, HPD, MALRD1, MGAM, CBLN2, SLC38A6, RNF103, GCKR, KRTAP9-4, CREG1, VNN1, SPANXA2-OT1, KCND1, EPHX1, PFKFB3, WWC2-AS2, WWTR1-AS1, RSPH6A, KLK2, GLYAT, KIAA0319, SLC51B, NXF5, TMEM105,
HIF1A, ZBTB20-AS1, ALDH3A2, C2CD2, LOC340107, ZBTB41, PDK1, GOLM2, PGD, LRRN2, PART1, SDS, LOC253044, RNF128, EEIG1, UGT2A3, F2, AMBP, DPEP3, SERPINA1, WFDC13, APOB, CPT1A, GIPC3, TXNRD1,
CCR8, GREP1, BIRC7, HTR3B, DMGDH, TDP2, TSSK2, PROC, SLC25A47, HYAL4, H1-7, APOH, TM4SF20, CEACAM4, SLC16A8, SLX9, PCDH10, CACNA1F, LOC100631378, PLCXD3, CHRND, NLRP14, SPEG, VWA3A, RHBG,
PRDM9, NAT8, KPNA1, CLIC2, PRDM14, HSPB9, CLSTN3, SERPINA10, C2, DKFZP434A062, UBD, RAPSN, SRP9, IQCF5, C16orf78, CYP4F22, TTR, APOA2, APOE, BPIFB4, FGG, TRBV24-1, TBX10, C10orf71, KLB,
CNGA4, SULT2A1, TCP11, SPRR2G, IL9, FCAR, MASP1, C2CD4A, LOC284788, SLC12A8, CACNA1I, LOC729173, ALDH1L1, VWA1, ASPH, WNT9B, GGTLC1, ATP1B1, TM6SF2, CCR1, LMX1B, CXCR1, UGT2B15, AGTR1, MAB21L2,
PDYN, NUPR1, MAN1C1, COLCA1, MYH2, MKRN7P, LOC100507419, MYOC, MYH7B, FGA, KLHL40, NMUR2, PDX1, OR2L2, PANX2, RNF217, LRTM2, LOC100131655, C20orf202, NR1H4, MTTP, LOC400548, CD1B, CDHR2, ATP13A4,
CCPG1, CIDEC, PRR29, PRDX1, CCR3, LBP, LOC100505985, CPLX2, ATP5MC3, LOC253573, TRAV39, MYADML2, SERPINA4, HYAL1, CA12, ONECUT1, KSR1, ARL8B, LOC100422737, HTR3C, EXOC3L2, TTTY11, HOXD12, BHMT, CYLC1,
AGT, HPN, SRXN1, ARMC7, AQP10, DUSP23, SLC66A1LP, CMBL, GPHA2, MAOB, PHYHIP, CYSLTR2, XTBD1, TXNL1, TREML4, SLC6A6, LOC339568, CYP4F8

Low expression (513):
PRR14, CCP110, E4F1, RPL37A, ZNF451, INPP5E, GRSF1, PRRC2A, ZNF7, PARN, PPM1A, TSC2, FAM234A, BUD13, LUC7L, BRD7, PPP1R35, ZBTB35, GPANK1, LARP1B, LCMT1, RXRB, UPF3A, COQ4, UQCC4,
MED28, MDC1, CENPC, MAD2L1BP, ZNF212, RPL36, RBM4, MCF2L2, ZGRF1, BICRAL, TSTD2, NELFB, EIF3G, CLNS1A, UCKL1, FNBP4, TLK2, TNFSF11, RNF175, ZNF200, PPP4C, MRPS2, C6orf47, TGDS, NDUFV1,
SCAI, RGL2, ZNF627, ZFP62, WRN, EDC4, LINC00324, C11orf68, SUGP1, OTUB1, LOC100130992, NFATC2IP, CSNK1G2, PPFIA1, BBS2, MTHFD2, CDKN2D, ZNF195, C2orf68, DPF2, ZNF564, USP42, KAT5, MARK2, SMARCAL1,
C9orf78, SNHG32, TMEM186, CCNJ, ZNF764, MTA1, TNPO2, PABPC5, IYD, RPLP2, NUDT22, BTBD8, ZNF514, AMMECR1L, TTC19, RC3H2, TMEM80, FYRD1, MPG, METTL26, RPS3, SLC25A36, MRPS18A, DUOXA2, HILPDA,
RELT, ZMYND19, FIBP, N4BP1, RNF166, ZBTB25, TSC22D1-AS1, LAP3, AKAP9, YIPF3, CDC5L, MRPL16, RGS7BP, TIMM9, KCTD5, USP47, MNAT1, DMAP1, HMGN4, NEMF, ZNF23, MRPL28, MIS12, CMTR1, PSME3IP1,
WDR59, PTPMT1, TTC31, AIP, RABGAP1, POLR1HASP, VIPAS39, LOC100506548, TRIP11, ZC3H6, RSF1, ING1, DIS3L2, FBXO8, MOGS, MEN1, RALGDS, ERCC3, DDHD2, BTBD10, SAYSD1, TENT4A, NSD3, ADAM1A, NDE1,
CARM1, PTRH1, DTHD1, N4BP3, XPO5, FAU, KYAT3, AP3M2, KLHL12, DHPS, C1orf50, NSMCE1, LARP7, ADCK5, ABT1, HIRIP3, ACD, WDR33, ZNF282, AASDH, PAXX, NUBP2, PDPR, EEF2, PCIF1,
FAR1, RPL31, NFKBIL1, KIAA1586, DDX17, NAIF1, POLR2J, ZBTB22, PPP2R3C, RPL3, HMBOX1, TERF2IP, RNF126, MED19, B4GALT2, ZNF440, TJAP1, HOXC8, ZNF266, ZNHIT2, PDCD4, NEUROD1, C16orf46, REV1, GTF2F1,
POLM, GAPVD1, ZNF101, MRFAP1L1, WDR46, LEMD2, HSD17B1, VXN, CPSF1, UBA52, ZNF562, SCN11A, PPT2, ZFAS1, DDB2, OGFOD1, RNF8, SPAG7, RANBP2, SMYD4, DNAJC4, DAXX, UBALD2, ZUP1, TTLL5,
MTHFD2L, MED20, PAGR1, RRP8, SLAIN2, RPL8, CD2BP2, MRGPRF, SNRPE, TTF1, MED22, BEND4, RABEPK, GP6, TOR1A, COX8A, GCDH, EFHC1, CAMSAP1, SART1, FBXO31, MIGA2, PHAF1, BRD10, LIPI,
COQ7, RNPC3, PPOX, SPG7, ZNRD2, ARID4A, RFX6, CUL5, DGKZ, MRPL2, ZNF263, FCSK, ZC3H14, HELQ, INTS5, CAPN15, ATG4D, CHIC2, CNMD, SNORA68, NFXL1, XPO6, MCTS1, ZNF852, NARS2,
MCPH1, STX16, HIC1, ZNF83, DCAF16, CHTF18, SURF6, RBPJ, GID8, PABIR1, PHF2, VAV2, ZNF184, SPCS2, RBL2, N4BP2, WDR49, RANBP3, PLEKHJ1, SH3YL1, SPTLC2, CDK10, MLST8, ZKSCAN4, TMEM134,
COA5, CREB1, ZNF37BP, C17orf100, RPS27A, SLC7A6, ANP32B, CAPRIN1, ATP6V1E2, ZSWIM7, HCG18, SLC13A1, USPL1, GLRA3, MON1B, ATP6AP1L, UHRF2, LINC00323, PCGF3, CYP7A1, NSAP11, NPHP4, CCDC146, ZDHHC4, MRPS18B,
GJB6, WDR20, GFER, TRAF6, NDUFA13, GTF2B, NXF1, ADPRM, EXOC4, USP20, LOC284950, TMEM258, SIN3B, AKT1, BTRC, APBB3, DIS3, METTL22, BIN3, MIR4453HG, KAT6A, EREG, ZNF689, KCTD4, SPSB3,
KLHL8, LIG4, REDIC1, SH2B1, SCAPER, BRD9, POLR1H, KATNIP, XPA, RPIA, CRADD, ESM1, SLC26A7, RGS13, UTP3, ARGLU1, ASB6, MAGEB18, TPT1, KATNB1, NTHL1, HCRT, ZNF555, SLC25A31, TRIR,
HMOX2, JRKL, INO80E, TMEM219, SYCE2, DNAI7, ACYP1, LOC644656, KL, SSNA1, TAF5, ITCH, USP4, MARK3, ENDOG, DPM2, GPR174, GJA5, DHX33, TUBB1, MSANTD4, MAPK14, DTNBP1, TOR2A, RPS6KB2,
PRPF8, COA8, CSNK2B, ARMC6, GTF3C1, NDUFB7, ARHGEF19, PAPSS1, CFAP20, AP4M1, WEE1, FAM76B, SGCG, TMEM68, SHANK2-AS3, WDR74, RIOK1, KCNC1, PRKCG, DDB1, UPF1, NADSYN1, AGBL5, WNT2B, ZNF202,
GTF2E2, CCS, TRAPPC5, TRAF3, ZNF688, DORIP1, CIAPIN1, FHIP1B, UQCC3, AXIN1, VPS4A, ZNF354A, APTX, LINC00471, SLC9A3-OT1, MIOS, TRIM13, ZNF430, HARBI1, HECA, OSBPL2, PSKH1, PRDM10, BAG5, DIDO1,
ZNF500, KAT8, MDGA2, ECSIT, ADARB1, TBC1D25, IL22RA2, NCBP3, ADAT1, RBM4B, INTS15, POLG, RPL27A, LRRC56, LOC100287015, UQCC6, IST1, ZC3H3, DOK6, GRPEL1, METTL9, LHB, NAA30, C10orf55, ARMCX3,
RGL4, NIPSNAP2, ZZEF1, SOCS4, EPB41L4A-AS1, NR4A3, HAUS3, IFT46, CEACAM8, TCF3, KANK4, PSTK, TIMM29, HNRNPUL2, CBFB, ZMYM5, HFM1, GPALPP1, LOC100507316, STUB1, SF3B2, NDEL1, ZNF441, RTRAF, BNIP1,
HECTD1, GUCY2F, ATG2B, KDM4D, PITPNA, ZSCAN30, NIPBL, IFT38, HSD17B12, ZNF232, FBXL12, UNC80, RNF40

Gene list: SNU878
cell line derived from liver (Cancer Cell Line Encyclopedia)
